Pathway: 3-dehydroquinate biosynthesis
Species: Saccharomyces cerevisiae
Database: YeastCyc, ConsensusPathDB

Genes (3):
- ARO3 (3-deoxy-7-phosphoheptulonate synthase ARO3)
- ARO4 (3-deoxy-7-phosphoheptulonate synthase ARO4)
- ARO1 (pentafunctional protein ARO1p)
